Gene list: mir363
Species: Homo sapiens
Database: Harmonizome dataset GeneRIF Biological Term Annotations
Description: microRNA 363. microRNAs (miRNAs) are short (20-24 nt) non-coding RNAs that are involved in post-transcriptional regulation of gene expression in multicellular organisms by affecting both the stability and translation of mRNAs. miRNAs are transcribed by RNA polymerase II as part of capped and polyadenylated primary transcripts (pri-miRNAs) that can be either protein-coding or non-coding. The primary transcript is cleaved by the Drosha ribonuclease III enzyme to produce an approximately 70-nt stem-loop precursor miRNA (pre-miRNA), which is further cleaved by the cytoplasmic Dicer ribonuclease to generate the mature miRNA and antisense miRNA star (miRNA*) products. The mature miRNA is incorporated into a RNA-induced silencing complex (RISC), which recognizes target mRNAs through imperfect base pairing with the miRNA and most commonly results in translational inhibition or destabilization of the target mRNA. The RefSeq represents the predicted microRNA stem-loop. [provided by RefSeq, Sep 2009] (NCBI Entrez Gene Database, 574031)
Set type: biological term
Association: gene-biological term associations from literature-supported statements describing functions of genes
Measurement: association by literature curation

Genes (7):
- MIR137 (microRNA 137)
- MIR217 (microRNA 217)
- MIR335 (microRNA 335)
- MIR363 (microRNA 363)
- MIR4792
- MIR490 (microRNA 490)
- S1PR1 (sphingosine-1-phosphate receptor 1)
